Gene list: RNA methyltransferase activity
Species: Homo sapiens
Database: Harmonizome dataset GO Molecular Function Annotations 2023
Description: Catalysis of the transfer of a methyl group from a donor to a nucleoside residue in an RNA molecule. (Gene Ontology, GO_0008173)
Link: http://amigo.geneontology.org/amigo/term/GO:0008173
Set type: molecular function
Association: gene-molecular function associations from curated gene annotations
Measurement: association by literature curation

Genes (17):
- TRDMT1 (tRNA aspartic acid methyltransferase 1)
- TRMT13 (tRNA methyltransferase 13)
- FTSJ3 (FtsJ RNA 2'-O-methyltransferase 3)
- TYW2 (tRNA wybutosine-synthesizing protein 2)
- TGS1 (trimethylguanosine synthase 1)
- TYW3 (tRNA-yW synthesizing protein 3 homolog)
- BCDIN3D (BCDIN3 domain containing RNA methyltransferase)
- LCMT2 (leucine carboxyl methyltransferase 2)
- TRMT9B (tRNA methyltransferase 9B (putative))
- METTL4 (methyltransferase 4, N6-adenosine)
- HENMT1 (HEN methyltransferase 1)
- FTSJ1 (FtsJ RNA 2'-O-methyltransferase 1)
- FBLL1 (fibrillarin like rRNA 2'-O-methyltransferase 1)
- METTL8 (methyltransferase 8, tRNA N3-cytidine)
- MEPCE (methylphosphate capping enzyme)
- FBL (fibrillarin rRNA 2'-O-methyltransferase)
- METTL3 (methyltransferase 3, N6-adenosine-methyltransferase complex catalytic subunit)
